Haem peroxidase, animal
Homo sapiens, Harmonizome dataset InterPro Predicted Protein Domain Annotations

Link: https://www.ebi.ac.uk/interpro/entry/IPR019791
Set type: protein domain
Association: protein-protein domain associations by sequence similarity to domain signatures
Measurement: association by computational motif search

Genes (10):
- DUOX1 (dual oxidase 1)
- DUOX2 (dual oxidase 2)
- EPX (eosinophil peroxidase)
- LPO (lactoperoxidase)
- MPO (myeloperoxidase)
- PTGS1 (prostaglandin-endoperoxide synthase 1)
- PTGS2 (prostaglandin-endoperoxide synthase 2)
- PXDN (peroxidasin)
- PXDNL (peroxidasin like)
- TPO (thyroid peroxidase)
